Organism: Homo sapiens
Source: CellMarker 2.0
Tissue: Liver
Condition: Hepatocellular Carcinoma

Marker genes (3):
- CD1C (CD1c molecule): review (PMID 35304295)
- CLEC10A (C-type lectin domain containing 10A): review (PMID 35304295)
- FCER1A (Fc epsilon receptor Ia): review (PMID 35304295)

Cell type: Conventional dendritic cell 2(cDC2), Liver, Hepatocellular Carcinoma
Papers: Understanding initiation and progression of hepatocellular carcinoma through single cell sequencing. Biochimica et biophysica acta. Reviews on cancer 2022 (PMID 35304295)
